GO term: 6-phosphogluconolactonase activity
Species: Nakaseomyces glabratus CBS 138
Database: Gene Ontology annotations
Description: Catalysis of the reaction: 6-O-phosphono-D-glucono-1,5-lactone + H2O = 6-phospho-D-gluconate + H+.
Identifier: GO:0017057
Parent terms: is a carboxylic ester hydrolase activity
Aspect: molecular function
Evidence codes: IEA electronic annotation

Genes annotated directly (2):
- CAGL0M10956g: enables, IEA
- SOL2 (Sol2p): enables, IEA
